regulation of defecation (GO:2000292)
Caenorhabditis elegans, WormEnrichr library GO Biological Process 2018

Set type: genes annotated to a Gene Ontology biological process

Genes (17):
acy-1 aex-1 aex-2 aex-3 aex-4 aex-5 aex-6 dgk-1 egl-21 egl-30 gsa-1 inx-16 nlp-40 pop-1 ric-7 rund-1 syx-3
